Organism: Canis lupus familiaris
Source: Gene Ontology annotations
Aspect: cellular component
Evidence codes: IEA electronic annotation

Genes annotated directly (1):
- LAMC2 (laminin subunit gamma 2): part of, IEA

GO term: laminin-522 trimer
A laminin complex composed of alpha5, beta2 and gamma2 polypeptide chains.
Identifier: GO:1990339
Synonyms: laminin-522; laminin-522 complex
Parent terms: is a laminin trimer
